microRNA set: Autophagy - other
Species: Rattus norvegicus
Database: miEAA, KEGG mature

microRNAs (2):
- rno-miR-152-3p
- rno-miR-30a-5p
